Organism: Mus musculus
Source: singleCellBase
Tissue: Breast

Markers, PMID 32188939 (3):
Ccr9, Itgax, Siglech

Cell type: Plasmacytoid dentritic cells, Breast
Papers: A bioorthogonal system reveals antitumour immune function of pyroptosis
